# Mean corpuscular hemoglobin concentration determination

Organism: Homo sapiens
Source: DisGeNET, all sources
Class: Laboratory Procedure

Score 0.1 to 0.3 (10):
- ATP2B4 (ATPase plasma membrane Ca2+ transporting 4)
- HBE1 (hemoglobin subunit epsilon 1)
- HBG2 (hemoglobin subunit gamma 2)
- HFE (homeostatic iron regulator)
- CAPN15 (calpain 15)
- SPTA1 (spectrin alpha, erythrocytic 1)
- NPRL3 (NPR3 like, GATOR1 complex subunit)
- H2AC6 (H2A clustered histone 6)
- HBS1L (HBS1 like translational GTPase)
- TMPRSS6 (transmembrane serine protease 6)

UMLS: C0474535
